# GCM1 (GCM transcription factor 1)

Organism: Homo sapiens
Source: ChEA3 tissue library, lung
Content: genes co-expressed with the factor in samples of this tissue

Co-expressed genes (300):
SLC25A48, CELF5, ZNF66, OPRK1, FOXB1, ALG14, CTD-2062F14.2, AC083899.1, ABC7-42418200C9.1, RPS3AP46, CDKL1, RPS2P45, CPEB1, ZNF284, EMX2, SYCP3, AC004386.4, FAM76A, BAG4, MSX1, GPR35, RND2, IL1RAPL1, FKBP9P1, NOVA1,
RP11-350G24.2, FAM110D, ADRB1, SLC4A1, KB-1980E6.2, CCNDBP1, SFI1, MTHFD2P1, GPLD1, CELF4, TBR1, ADAMTS18, PPIAL4G, BCL10, SIX3, TMPRSS11B, PPIL6, RP11-503N18.5, DSTNP1, RP11-628J14.1, SERAC1, HINT3, POM121L9P, MAPKBP1, AC008686.1,
DAW1, SCUBE1, MICA, NIFKP4, RP1-296G17.3, GRIA4, DPP6, SLC26A4, ZNF285, ZNF578, CSF2RA, RIPPLY3, AFMID, ICA1L, TCEANC, SYT12, SENP2, OR8B5P, SLITRK2, USF1, ATP8A2, IBA57, ADPRHL1, MIR9-1HG, ZNF688,
ZNF286B, AMER3, ARK2C, CCNC, LILRA5, LYPD4, PCDHGB6, RPLP0P2, SLC30A7, BPNT1, CRB1, BROX, RP5-928E24.4, SIAE, CCL16, GPATCH2, KLLN, SRGAP2B, TEDDM1, MOBP, BLTP3A, EFR3B, DNAJB5P1, ZNF414, HS3ST3B1,
FANCD2, SCLY, ARIH1, ZNF3, FUT2, IFNL3P1, FIS1, ANKS4B, SUZ12P1, LGI1, CNR2, SPMIP5, KCNMB4, AC091493.1, MDGA2, AICDA, AC002429.5, HMGN1P14, TTI2, RASA4B, RHD, AC074141.3, SULT1A1, ZSWIM1, STAR,
GAN, FGF18, RP1-34L19.1, PCDHB1, ZNF333, TMEM41A, USP27X, FMR1, PPARA, ZNF492, ZNF268, KIF3B, CICP27, CDH4, DCAKD, ASGR1, MON1B, TSPAN10, TLCD2, PGBD4, LRRC37A, XYLT2, MYH7B, EBF1, PEAK3,
KXD1, ZFR2, RP5-994D16.11, TRIM72, C5orf63, ANKRD62, SLC5A5, RP11-329N22.2, GTF2IRD2, ST8SIA1, ANKRD13D, PTGIR, AQR, TRMT9B, MIGA1, FBXO48, S1PR3, PAK5, PSD4, FBXL17, FGF8, TCEANC2, ZNF652, PCBD2, DPF3,
UBE3D, CTD-2369P2.10, TMEM107, RNF150, NT5DC3, TTC39C, FKRP, PTCH2, HNF1B, NUGGC, WDR31, CFAP251, BCDIN3D, ETV3, ATP7A, RP11-354K4.1, DCUN1D3, FOXP2, RSRC1, ELAVL3, RPS6P21, ADNP, CTC1, MAPK9, GPR85,
GNPTAB, RP11-229P13.2, SCRG1, NKAP, RTCA, YEATS2, RP11-123C21.2, KLF15, MAS1, HAUS5, DBP, EXOSC6, ZNF483, RP11-638L3.4, AC098614.2, KCNJ3, ANKS1B, FAM110B, SEC63P2, DACT3, MARCKSL1P2, ZNF638, RP11-113I24.1, H2BC26, KIN,
NTNG2, RP11-333E13.4, SLC15A1, GRM3, E2F3P2, HTATSF1P1, MARVELD3, H4C11, RP11-451G4.2, RP11-43P5.1, FOXI2, ZNF320, AKIP1, H2AC7, RP11-473P24.2, RAD52, NPFFR1, CCDC170, H3C12, ERLIN2, TIMM50, PPM1N, PGPEP1, CDC5L, METTL16,
SDC3, LRRC4C, ZNF781, NOS1AP, NKX3-1, FAM234B, RP11-93O17.2, EPHA3, DR1, GDF7, ARGFXP1, SLITRK1, MS4A10, PAX5, NPAS3, H2AC12, DLX6, CNKSR2, PCNX2, H4C2, CNGB1, SKIDA1, UBTFL11, LASP1NB, TOX4,
CRIPT, DNAL1, ANKRD34A, RREB1, NDUFB1, NOVA2, SGPL1, LMO3, ARID3A, H2BC3, RBBP8P1, OSBPL10, SATB2, ZNF70, LLNLF-187D8.1, CTC-479C5.12, H4C13, OAZ3, SHF, FEM1A, STRN3, GDPGP1, SLC24A4, MEIOC, ENPP1
